Organism: Homo sapiens
Source: Gene Ontology annotations
Aspect: biological process
Evidence codes: IBA biological aspect of ancestor; IDA direct assay; IEA electronic annotation; TAS traceable author statement

Genes annotated directly (25):
- POLR2L (RNA polymerase II, I and III subunit L): involved in, IDA PMID:33558764
- POLR3H (RNA polymerase III subunit H): involved in, IDA PMID:33558764; IBA
- POLR3B (RNA polymerase III subunit B): involved in, IDA PMID:33558764
- GTF3C6 (general transcription factor IIIC subunit 6): involved in, IDA PMID:17409835
- SNAPC5 (small nuclear RNA activating complex polypeptide 5): involved in, IEA
- GTF3C3 (general transcription factor IIIC subunit 3): involved in, IDA PMID:17409835; IBA
- POLR3E (RNA polymerase III subunit E): involved in, IDA PMID:33558764
- GTF3C5 (general transcription factor IIIC subunit 5): involved in, IDA PMID:17409835; IEA; IBA
- BRF1 (BRF1 general transcription factor IIIB subunit): involved in, TAS PMID:7624363
- POLR2K (RNA polymerase II, I and III subunit K): involved in, IDA PMID:33558764
- POLR3G (RNA polymerase III subunit G): involved in, IDA PMID:33558764
- GTF3C1 (general transcription factor IIIC subunit 1): involved in, IDA PMID:17409835; IEA; IBA
- POLR3C (RNA polymerase III subunit C): involved in, IDA PMID:33558764
- POLR3D (RNA polymerase III subunit D): involved in, IDA PMID:33558764
- POLR2F (RNA polymerase II, I and III subunit F): involved in, IDA PMID:33558764
- GTF3C4 (general transcription factor IIIC subunit 4): involved in, TAS PMID:10523658; IDA PMID:17409835; IEA
- POLR1C (RNA polymerase I and III subunit C): involved in, IDA PMID:33558764
- POLR2E (RNA polymerase II, I and III subunit E): involved in, IDA PMID:33558764
- POLR3A (RNA polymerase III subunit A): involved in, IDA PMID:33558764
- POLR1D (RNA polymerase I and III subunit D): involved in, IDA PMID:33558764
- POLR2H (RNA polymerase II, I and III subunit H): involved in, IDA PMID:33558764
- CRCP (CGRP receptor component): involved in, IDA PMID:33558764; IEA; IBA
- POLR3K (RNA polymerase III subunit K): involved in, IDA PMID:33558764
- POLR3F (RNA polymerase III subunit F): involved in, IDA PMID:33558764; IEA
- GTF3C2 (general transcription factor IIIC subunit 2): involved in, IDA PMID:17409835; IBA

Complexes and other annotated entities (2):
- DNA-directed RNA polymerase III complex, POLR3G variant: involved in, IDA PMID:33558764
- General transcription factor TFIIIC complex: involved in, IDA PMID:17409835

Further genes annotated to more specific terms (1):
BDP1

GO term: transcription initiation at RNA polymerase III promoter
A transcription initiation process that takes place at a RNA polymerase III gene promoter. Transfer RNAs (tRNA) genes, as well as some other non-coding RNAs, are transcribed by RNA polymerase III.
Identifier: GO:0006384
Synonyms: transcription initiation from Pol III promoter; transcription initiation from RNA polymerase III promoter
Parent terms: is a DNA-templated transcription initiation; part of transcription by RNA polymerase III
Child terms with annotated genes: RNA polymerase III preinitiation complex assembly (1)
